Set: Regulation of actin cytoskeleton
Species: Homo sapiens
Database: Harmonizome dataset WikiPathways Pathways 2024
Link: https://www.wikipathways.org/pathways/WP51.html
Set type: pathway
Association: protein-pathway associations from curated pathways
Measurement: association by literature curation

Genes (150):
ABI2 ACTB ACTG1 ACTN1 APC APC2 ARHGAP35 ARHGEF1 ARHGEF4 ARHGEF6 ARHGEF7 ARPC5 BAIAP2 BCAR1 BDKRB1 BDKRB2 BRAF BRK1 BUB1B-PAK6 CD14 CDC42 CFL1 CFL2 CHRM1 CHRM2
CHRM3 CHRM4 CHRM5 CRK CSK CYFIP2 DIAPH1 DIAPH3 DOCK1 EGF EGFR ENAH EZR F2 F2R FGD1 FGF1 FGF10 FGF11 FGF12 FGF13 FGF14 FGF16 FGF17 FGF18
FGF19 FGF2 FGF20 FGF21 FGF22 FGF23 FGF3 FGF4 FGF5 FGF6 FGF7 FGF8 FGF9 FGFR1 FGFR2 FGFR3 FGFR4 FN1 GIT1 GNA12 GNA13 GNG12 GSN IQGAP1 ITGA1
KRAS LIMK1 MAP2K1 MAP2K2 MAPK1 MAPK3 MAPK4 MAPK6 MOS MRAS MSN MYH10 MYL1 MYL3 MYLK NCKAP1 NRAS PAK1 PAK2 PAK3 PAK4 PAK5 PAK6 PDGFA PDGFB
PDGFRA PDGFRB PFN1 PIK3C2A PIK3C2B PIK3C2G PIK3C3 PIK3CA PIK3CB PIK3CD PIK3CG PIK3R1 PIK3R2 PIK3R3 PIK3R4 PIK3R5 PIP4K2A PIP4K2B PIP4K2C PIP5K1A PIP5K1B PIP5K1C PIP5KL1 PPP1R12A PTK2
PXN RAC1 RAC2 RAC3 RAF1 RASSF7 RDX RHOA ROCK1 ROCK2 RRAS RRAS2 SLC9A1 SOS1 SOS2 SSH1 SSH2 SSH3 TMSB4X VAV1 VCL VIL1 WAS WASF1 WASF2
